Organism: Mus musculus
Source: Mouse Genome Informatics, Mammalian Phenotype annotations of single-gene genotypes

Genes whose perturbation gives this phenotype (4):
- Cacna1f (calcium channel, voltage-dependent, alpha 1F subunit): Cacna1f<nob9>/Cacna1f<nob9> PMID:30445045; Cacna1f<nob9>/Y PMID:30445045
- Trpm1 (transient receptor potential cation channel, subfamily M, member 1): Trpm1<rd15>/Trpm1<rd15>; Trpm1<nob11>/Trpm1<nob11>
- Prom1 (prominin 1): Prom1<rd19>/Prom1<rd19>
- Rho (rhodopsin): Rho<tm1Jlem>/Rho<tm1Jlem> PMID:22809998

Phenotype: absent b-wave
absence of the wave in the electroretinogram that reflects the health of the inner layers of the retina, including the ON bipolar cells and the Muller cells
Identifier: MP:0020439
Parent terms: is a abnormal electroretinogram waveform feature
